Organism: Pseudomonas aeruginosa PAO1
Source: Gene Ontology annotations
Aspect: biological process
Evidence codes: IEA electronic annotation

Genes annotated directly (2):
- PA3839 (sodium:sulfate symporter): involved in, IEA
- trkA: involved in, IEA

GO term: regulation of potassium ion transport
Any process that modulates the frequency, rate or extent of the directed movement of potassium ions (K+) into, out of or within a cell, or between cells, by means of some agent such as a transporter or pore.
Identifier: GO:0043266
Synonyms: regulation of K+ transport; regulation of potassium transport
Parent terms: is a regulation of metal ion transport
Regulates: regulates potassium ion transport
